Organism: Homo sapiens
Source: MSigDB 2026.2.Hs, KEGG MEDICUS pathways

Members (44):
- COMP (cartilage oligomeric matrix protein)
- THBS4 (thrombospondin 4)
- FN1 (fibronectin 1)
- FBLN2 (fibulin 2)
- VCAN (versican)
- NID2 (nidogen 2)
- FBN2 (fibrillin 2)
- THBS1 (thrombospondin 1)
- COL4A1 (collagen type IV alpha 1 chain)
- COL6A6 (collagen type VI alpha 6 chain)
- COL9A1 (collagen type IX alpha 1 chain)
- COL4A3 (collagen type IV alpha 3 chain)
- HSPG2 (heparan sulfate proteoglycan 2)
- COL4A2 (collagen type IV alpha 2 chain)
- AGRN (agrin)
- FBLN1 (fibulin 1)
- COL9A2 (collagen type IX alpha 2 chain)
- SDC3 (syndecan 3)
- COL4A6 (collagen type IV alpha 6 chain)
- COL11A1 (collagen type XI alpha 1 chain)
- COL9A3 (collagen type IX alpha 3 chain)
- COL4A5 (collagen type IV alpha 5 chain)
- COL11A2 (collagen type XI alpha 2 chain)
- DCN (decorin)
- COL5A3 (collagen type V alpha 3 chain)
- ELN (elastin)
- BGN (biglycan)
- COL5A2 (collagen type V alpha 2 chain)
- FBN1 (fibrillin 1)
- COL6A3 (collagen type VI alpha 3 chain)
- NID1 (nidogen 1)
- COL3A1 (collagen type III alpha 1 chain)
- COL6A5 (collagen type VI alpha 5 chain)
- COL5A1 (collagen type V alpha 1 chain)
- SDC2 (syndecan 2)
- THBS3 (thrombospondin 3)
- SDC4 (syndecan 4)
- SDC1 (syndecan 1)
- THBS2 (thrombospondin 2)
- COL4A4 (collagen type IV alpha 4 chain)
- COL6A2 (collagen type VI alpha 2 chain)
- COL1A1 (collagen type I alpha 1 chain)
- COL1A2 (collagen type I alpha 2 chain)
- COL6A1 (collagen type VI alpha 1 chain)

Gene list: KEGG_MEDICUS_REFERENCE_EXTRACELLULAR_MATRIX_BASAL_LAMINA
Pathway Definition from KEGG: (COL1/3/5/9/11A+DCN+VCAN+ELN) == (COL6A+THBS) == (COL4A+FBLN1/2+HSPG2+NID+FN1+SDC+AGRN+BGN+FBN1/2) == Costamere. Extracellular matrix - Basal lamina. Pathway ID: N01814. Pathway type: Reference. Pathway class: nt06539 Cytoskeleton in muscle cells.
Exact source: N01814
